# negative regulation of small GTPase mediated signal transduction

Organism: Gallus gallus
Source: Gene Ontology annotations
Aspect: biological process
Evidence codes: IBA biological aspect of ancestor; IEA electronic annotation

Any process that stops, prevents, or reduces the frequency, rate or extent of small GTPase mediated signal transduction.

Genes annotated directly (2):
- ARHGAP25 (Rho GTPase activating protein 25): involved in, IBA; IEA
- SH3BP1 (SH3 domain binding protein 1): involved in, IBA; IEA

Genes annotated directly: involved in, IBA (5):
ARHGAP17 ARHGAP22 ARHGAP29 ARHGAP45 GMIP

Genes annotated directly: involved in, IEA (4):
ARHGAP12, CD2AP, CGNL1, SLIT2

Further genes annotated to more specific terms (32):
- ARHGAP24 (Rho GTPase activating protein 24)
- RASA4B (RAS p21 protein activator 4B)
- MAPKAP1 (mitogen-activated protein kinase associated protein 1)
- MFN2 (mitofusin 2)
- MYOC (myocilin)
- CCDC125 (coiled-coil domain containing 125)
- TNFAIP1 (TNF alpha induced protein 1)
- RASAL1 (RAS protein activator like 1)
- LZTR1 (leucine zipper like transcription regulator 1)
- STAMBP (STAM binding protein)
- SPRY3 (sprouty RTK signaling antagonist 3)
- SCAI (suppressor of cancer cell invasion)
- TGFB2 (transforming growth factor beta 2)
- ARHGAP44 (Rho GTPase activating protein 44)
- SPRY4 (sprouty RTK signaling antagonist 4)
- KANK1 (KN motif and ankyrin repeat domains 1)
- RASA3 (RAS p21 protein activator 3)
- SPRY1 (sprouty RTK signaling antagonist 1)
- CUL3 (cullin 3)
- FLCN (folliculin)
- BCL6 (BCL6 transcription repressor)
- SPRY2 (sprouty RTK signaling antagonist 2)
- EPHB2 (EPH receptor B2)
- KCTD10 (potassium channel tetramerization domain containing 10)
- FBP1 (fructose-bisphosphatase 1)
- CHORDC1 (cysteine and histidine rich domain containing 1)
- RIPOR2 (RHO family interacting cell polarization regulator 2)
- DLC1 (DLC1 Rho GTPase activating protein)
- RASA2 (RAS p21 protein activator 2)
- LOC101749378 (rho GTPase-activating protein 30-like)
- RASAL3 (RAS protein activator like 3)
- DAB2IP (DAB2 interacting protein)

Identifier: GO:0051058
Synonyms: down regulation of small GTPase mediated signal transduction; down-regulation of small GTPase mediated signal transduction; downregulation of small GTPase mediated signal transduction; negative regulation of small GTPase-mediated signal transduction
Parent terms: is a regulation of small GTPase mediated signal transduction; is a negative regulation of intracellular signal transduction
Regulates: negatively regulates small GTPase-mediated signal transduction
Child terms with annotated genes: negative regulation of Rac protein signal transduction (2); negative regulation of Rho protein signal transduction (13); negative regulation of Ras protein signal transduction (17)
